Gene list: Subaortic stenosis short stature syndrome
Species: Homo sapiens
Database: Enrichr library Rare Diseases AutoRIF ARCHS4 Predictions
Set type: genes associated with a disease
Resource: https://amp.pharm.mssm.edu/geneshot/

Genes (200):
ABCC1, ABL1, ACIN1, ACTR2, ADAR, ADIPOR2, AFF4, AHCTF1, AKT1, ANKRD52, AP2B1, AP3D1, APH1A, ARCN1, ARFGEF2, ARHGAP35, ATP13A3, ATXN1L, ATXN2L, ATXN7L3, BAG6, BCL9L, BLTP2, CANX, CAPRIN1,
CARM1, CCAR2, CDC42BPB, CERS2, CHD4, CKAP5, CLTC, CMTR1, CNOT1, CPSF7, CSDE1, DDB1, DDX42, DHX38, DHX9, DLST, DYNC1H1, ECPAS, EEF2, EIF3A, EIF3B, EIF4B, EIF4G1, ERF, ESYT2,
ETF1, FAM120A, FAM168B, FBXL19, FLNA, FUBP3, GANAB, GATAD2A, GBF1, GCN1, GLYR1, GNB1, GPR107, GTF2I, GTF3C1, HCFC1, HDGF, HDLBP, HIRA, HNRNPA3, HNRNPL, HNRNPU, HNRNPUL1, HNRNPUL2, HTT,
HUWE1, ICE1, IGF2R, ILF3, INCENP, INPPL1, IPO7, ISY1-RAB43, KDM3B, KDM5C, KHSRP, KIF5B, KPNB1, LARP1, LASP1, LMNB1, LMNB2, LRPPRC, LRRC59, MAPKAP1, MAPKAPK2, MCM3AP, MED13, MED13L, MFN2,
MLEC, MPRIP, MTA2, MTPN, MYH9, NACC1, NDST1, NFE2L1, NOMO1, NOP9, NOTCH2, NSD1, NSUN2, NUFIP2, NUP153, NUP205, OXSR1, PABPC4, PANK3, PBX2, PHRF1, PICALM, PIP5K1A, PKM, POLR2A,
PPP3R1, PRKDC, PRPF19, PRPF8, PRRC2A, PRRC2B, PTBP1, PTPN11, PURB, RAB35, RAD23B, RALGAPB, RBM12, RCC2, RCOR1, RNF169, SBF1, SEC16A, SEC61A1, SENP3, SEPTIN9, SFPQ, SLC7A1, SMARCD1, SMARCD2,
SMG5, SNRNP200, SP1, SRCAP, SREBF2, SRRM2, SSRP1, STRN, SUPT6H, SZRD1, TAF15, TAOK2, TASOR2, TATDN2, TCF20, TM9SF3, TNPO1, TOPBP1, TPM4, TRAPPC10, TRIM28, TRIO, TRIP12, TRRAP, U2AF2,
UBA1, UBE2E1, UBE3C, UBP1, UBQLN1, UBR4, UBR5, UBTF, UGGT1, UPF1, USP19, USP24, USP32, VCP, WDR1, WDR82, WNK1, XPO1, XPOT, YBX1, ZC3H7B, ZDHHC20, ZDHHC5, ZFP91, ZNF664
